Classical monocyte:Peripheral Blood
Homo sapiens, Enrichr library CellMarker Augmented 2021

Set type: marker genes of a cell type
Resource: http://biocc.hrbmu.edu.cn/CellMarker/

Genes (9):
CD14, CD33, CEACAM8, FCGR3A, FCGR3B, FUT4, IL3RA, ITGAM, ITGAX
